Transcription factor: Pou5f1 (POU domain, class 5, transcription factor 1) (part 2 of 5)
Species: Mus musculus
Database: TFLink, small- and large-scale evidence

Targets, continued:
Ctif Ctla4 Ctnna1 Ctnna2 Ctnna3 Ctnnal1 Ctnnb1 Ctnnbip1 Ctnnbl1 Ctnnd1 Ctnnd2 Ctns Ctps1 Ctps2 Ctr9 Ctrc Ctsa Ctsb Ctsc Ctsd Ctse Ctsf Ctsh Ctsk Ctsl
Ctso Ctsr Ctss Ctsw Ctsz Cttn Cttnbp2 Cttnbp2nl Ctu1 Ctu2 Ctxn1 Ctxn2 Ctxn3 Ctxnd1 Cubn Cuedc1 Cuedc2 Cul1 Cul2 Cul3 Cul4a Cul4b Cul5 Cul7 Cul9
Cuta Cutal Cutc Cux1 Cux2 Cwc15 Cwc22 Cwc25 Cwc27 Cwf19l1 Cwf19l2 Cwh43 Cx3cl1 Cxadr Cxcl1 Cxcl10 Cxcl11 Cxcl12 Cxcl14 Cxcl16 Cxcl17 Cxcl2 Cxcl3 Cxcl5 Cxcr3
Cxcr4 Cxcr5 Cxcr6 Cxxc1 Cxxc4 Cxxc5 Cyb561 Cyb561a3 Cyb561d1 Cyb561d2 Cyb5a Cyb5b Cyb5d1 Cyb5d2 Cyb5r1 Cyb5r2 Cyb5r3 Cyb5r4 Cyb5rl Cyba Cybb Cybc1 Cybrd1 Cyc1 Cycs
Cyfip1 Cyfip2 Cygb Cyhr1 Cyld Cyp11a1 Cyp11b1 Cyp1a1 Cyp1a2 Cyp1b1 Cyp20a1 Cyp21a1 Cyp24a1 Cyp26a1 Cyp26b1 Cyp26c1 Cyp27a1 Cyp27b1 Cyp2a5 Cyp2ab1 Cyp2b10 Cyp2b23 Cyp2c23 Cyp2c40 Cyp2f2
Cyp2j13 Cyp2j6 Cyp2j9 Cyp2r1 Cyp2s1 Cyp2t4 Cyp2u1 Cyp2w1 Cyp39a1 Cyp3a11 Cyp3a13 Cyp3a16 Cyp46a1 Cyp4a31 Cyp4b1 Cyp4f13 Cyp4f14 Cyp4f15 Cyp4f16 Cyp4f17 Cyp4f18 Cyp4f39 Cyp4v3 Cyp4x1 Cyp51
Cyp7a1 Cyp7b1 Cyren Cyria Cyrib Cys1 Cysltr1 Cysltr2 Cysrt1 Cystm1 Cyth1 Cyth2 Cyth3 Cyth4 Cytip Cytl1 Cyyr1 Czib D030025P21Rik D130043K22Rik D130052B06Rik D16Ertd472e D17H6S53E D1Pas1 D2hgdh
D330020A13Rik D3Ertd751e D430019H16Rik D430041D05Rik D5Ertd579e D630036H23Rik D630039A03Rik D630044L22Rik D630045J12Rik D7Ertd443e D830039M14Rik D8Ertd738e D930020B18Rik D930048N14Rik Daam1 Daam2 Dab1 Dab2 Dab2ip Dach1 Dach2 Dact1 Dact2 Dact3 Dad1
Dag1 Dagla Daglb Dalrd3 Dand5 Dao Dap Dap3 Dapk1 Dapk2 Dapk3 Dapp1 Dars1 Dars2 Daw1 Daxx Dazap1 Dazap2 Dazl Dbf4 Dbh Dbi Dbil5 Dbn1 Dbndd1
Dbndd2 Dbnl Dbp Dbr1 Dbt Dbx1 Dcaf1 Dcaf10 Dcaf11 Dcaf12 Dcaf12l1 Dcaf12l2 Dcaf13 Dcaf15 Dcaf17 Dcaf4 Dcaf5 Dcaf6 Dcaf7 Dcaf8 Dcakd Dcbld1 Dcbld2 Dcc Dcdc2a
Dcdc2b Dcdc2c Dchs1 Dchs2 Dck Dclk1 Dclk2 Dclk3 Dclre1a Dclre1b Dclre1c Dcn Dcp1a Dcp1b Dcp2 Dcph1 Dcps Dcst1 Dct Dctd Dctn1 Dctn2 Dctn3 Dctn4 Dctn5
Dctn6 Dctpp1 Dcun1d1 Dcun1d2 Dcun1d3 Dcun1d4 Dcun1d5 Dcxr Dda1 Ddah1 Ddah2 Ddb1 Ddb2 Ddc Ddhd1 Ddhd2 Ddi2 Ddias Ddit3 Ddit4 Ddit4l Ddn Ddo Ddost Ddr1
Ddr2 Ddrgk1 Ddt Ddx1 Ddx10 Ddx11 Ddx17 Ddx18 Ddx19a Ddx19b Ddx20 Ddx21 Ddx23 Ddx24 Ddx25 Ddx27 Ddx28 Ddx31 Ddx39a Ddx39b Ddx3x Ddx3y Ddx4 Ddx41 Ddx42
Ddx43 Ddx46 Ddx47 Ddx49 Ddx50 Ddx51 Ddx52 Ddx54 Ddx55 Ddx56 Ddx59 Ddx6 Ddx60 Deaf1 Decr1 Decr2 Dedd Dedd2 Def6 Def8 Defb1 Defb11 Defb15 Defb2 Defb20
Defb22 Defb23 Defb28 Defb29 Defb30 Defb36 Defb39 Defb4 Defb41 Defb42 Defb43 Defb45 Defb46 Defb52 Defb6 Defb9 Degs1 Degs1l Degs2 Dek Dele1 Dennd10 Dennd11 Dennd1a Dennd1b
Dennd1c Dennd2a Dennd2b Dennd2c Dennd2d Dennd3 Dennd4a Dennd4b Dennd4c Dennd5a Dennd5b Dennd6a Dennd6b Denr Depdc1a Depdc1b Depdc5 Depdc7 Depp1 Deptor Dera Derl1 Derl2 Derl3 Derpc
Des Desi1 Desi2 Det1 Deup1 Dexi Dffa Dffb Dgat1 Dgat2 Dgcr2 Dgcr6 Dgcr8 Dgka Dgkb Dgkd Dgke Dgkg Dgkh Dgki Dgkk Dgkq Dgkz Dglucy Dguok
Dhcr24 Dhcr7 Dhdds Dhdh Dhfr Dhh Dhodh Dhps Dhrs1 Dhrs11 Dhrs13 Dhrs3 Dhrs4 Dhrs7 Dhrs7b Dhrs9 Dhtkd1 Dhx15 Dhx16 Dhx29 Dhx30 Dhx32 Dhx33 Dhx34 Dhx35
Dhx36 Dhx37 Dhx38 Dhx40 Dhx57 Dhx58 Dhx8 Dhx9 Diablo Diaph1 Diaph2 Diaph3 Dicer1 Dido1 Dimt1 Dio1 Dio3 Dip2a Dip2b Dip2c Dipk1a Dipk1b Dipk1c Dipk2a Diras1
Diras2 Dis3 Dis3l Dis3l2 Disc1 Disp1 Disp2 Disp3 Dixdc1 Dkc1 Dkk1 Dkk2 Dkk3 Dkk4 Dkkl1 Dlat Dlc1 Dld Dlec1 Dleu7 Dlg1 Dlg2 Dlg3 Dlg4 Dlg5
Dlgap1 Dlgap2 Dlgap3 Dlgap4 Dlgap5 Dlk1 Dlk2 Dll1 Dll3 Dll4 Dlst Dlx1 Dlx2 Dlx3 Dlx4 Dlx5 Dlx6 Dmac1 Dmac2 Dmac2l Dmap1 Dmbx1 Dmc1 Dmd Dmgdh
Dmkn Dmpk Dmrt1 Dmrt2 Dmrt3 Dmrta1 Dmrta2 Dmrtb1 Dmrtc1b Dmrtc2 Dmtf1 Dmtn Dmwd Dmxl1 Dmxl2 Dna2 Dnaaf1 Dnaaf10 Dnaaf11 Dnaaf19 Dnaaf2 Dnaaf3 Dnaaf4 Dnaaf5 Dnaaf6
Dnah1 Dnah10 Dnah11 Dnah14 Dnah17 Dnah2 Dnah3 Dnah5 Dnah6 Dnah7a Dnah7b Dnah7c Dnah8 Dnah9 Dnai1 Dnai2 Dnai3 Dnai4 Dnai7 Dnaja1 Dnaja2 Dnaja3 Dnaja4 Dnajb1 Dnajb11
Dnajb12 Dnajb13 Dnajb14 Dnajb2 Dnajb3 Dnajb4 Dnajb5 Dnajb6 Dnajb7 Dnajb9 Dnajc1 Dnajc10 Dnajc11 Dnajc12 Dnajc13 Dnajc14 Dnajc15 Dnajc16 Dnajc17 Dnajc18 Dnajc19 Dnajc2 Dnajc21 Dnajc22 Dnajc24
Dnajc25 Dnajc27 Dnajc28 Dnajc3 Dnajc30 Dnajc4 Dnajc5 Dnajc5b Dnajc5g Dnajc6 Dnajc7 Dnajc8 Dnajc9 Dnal1 Dnal4 Dnali1 Dnase1 Dnase1l1 Dnase1l2 Dnase1l3 Dnase2a Dnase2b Dnd1 Dner Dnhd1
Dnlz Dnm1 Dnm1l Dnm2 Dnm3 Dnmbp Dnmt1 Dnmt3a Dnmt3b Dnmt3l Dnpep Dnph1 Dnttip1 Dnttip2 Doc2a Doc2b Doc2g Dock1 Dock10 Dock11 Dock2 Dock3 Dock4 Dock5 Dock6
Dock7 Dock8 Dock9 Dohh Dok1 Dok2 Dok3 Dok4 Dok5 Dok6 Dok7 Dolk Dolpp1 Donson Dop1a Dop1b Dot1l Dpagt1 Dpcd Dpep1 Dpep2 Dpep3 Dpf1 Dpf2 Dpf3
Dph1 Dph2 Dph3 Dph5 Dph6 Dph7 Dpm1 Dpm2 Dpm3 Dpp10 Dpp3 Dpp4 Dpp6 Dpp7 Dpp8 Dpp9 Dppa1 Dppa2 Dppa3 Dppa4 Dppa5a Dpt Dpy19l1 Dpy19l2 Dpy19l3
Dpy19l4 Dpy30 Dpyd Dpys Dpysl2 Dpysl3 Dpysl4 Dpysl5 Dqx1 Dr1 Dram1 Dram2 Drap1 Draxin Drc1 Drc10 Drc11 Drc11l Drc12 Drc2 Drc3 Drc4 Drc5 Drc7 Drc8
Drd1 Drd2 Drd4 Drd5 Drg1 Drg2 Drgx Drosha Dsc1 Dsc2 Dsc3 Dscam Dscaml1 Dscc1 Dse Dsel Dsg1b Dsg2 Dsg3 Dsg4 Dsn1 Dsp Dst Dstn Dstyk
Dtd1 Dtd2 Dthd1 Dtl Dtnb Dtnbp1 Dtwd1 Dtwd2 Dtx1 Dtx2 Dtx3 Dtx3l Dtx4 Dtymk Duox2 Duoxa1 Duoxa2 Dus1l Dus2 Dus3l Dus4l Dusp1 Dusp10 Dusp11 Dusp12
Dusp13 Dusp14 Dusp15 Dusp16 Dusp18 Dusp19 Dusp2 Dusp22 Dusp23 Dusp26 Dusp28 Dusp3 Dusp4 Dusp5 Dusp6 Dusp7 Dusp8 Dusp9 Dut Dux Duxf3 Dvl1 Dvl2 Dvl3 Dxo
Dydc1 Dydc2 Dym Dynap Dync1h1 Dync1i1 Dync1i2 Dync1li1 Dync1li2 Dync2h1 Dync2i1 Dync2li1 Dynll1 Dynll2 Dynlrb1 Dynlrb2 Dynlt1 Dynlt2b Dynlt3 Dynlt4 Dynlt5 Dyrk1a Dyrk1b Dyrk2 Dyrk3
Dyrk4 Dysf Dzank1 Dzip1 Dzip1l Dzip3 E030030I06Rik E130114P18Rik E130116L18Rik E130208F15Rik E230025N22Rik E2f1 E2f2 E2f3 E2f4 E2f5 E2f6 E2f7 E2f8 E4f1 Eaf1 Eaf2 Eapp Ears2 Ebag9
Ebf1 Ebf2 Ebf3 Ebf4 Ebi3 Ebna1bp2 Ebp Ebpl Ecd Ece1 Ece2 Ecel1 Ech1 Echdc1 Echdc2 Echdc3 Echs1 Eci1 Eci2 Eci3 Ecm1 Ecpas Ecrg4 Ecscr Ecsit
Ect2 Ect2l Eda Eda2r Edar Edaradd Edc3 Edc4 Eddm13 Edem1 Edem2 Edem3 Edf1 Edil3 Edn1 Edn2 Edn3 Ednra Ednrb Edrf1 Eea1 Eed Eef1a1 Eef1a2 Eef1akmt1
Eef1akmt2 Eef1akmt3 Eef1akmt4 Eef1b2 Eef1d Eef1e1 Eef1g Eef2 Eef2k Eef2kmt Eefsec Eeig1 Eeig2 Eepd1 Efcab10 Efcab11 Efcab12 Efcab14 Efcab3 Efcab5 Efcab6 Efcab7 Efcab8 Efcab9 Efcc1
Efemp1 Efemp2 Efhb Efhc1 Efhd1 Efhd2 Efl1 Efna1 Efna2 Efna3 Efna4 Efna5 Efnb1 Efnb2 Efnb3 Efr3a Efr3b Efs Eftud2 Egf Egfem1 Egfl6 Egfl7 Egflam Egfr
Egln1 Egln2 Egln3 Egr1 Egr2 Egr3 Egr4 Ehbp1 Ehbp1l1 Ehd1 Ehd2 Ehd3 Ehd4 Ehf Ehhadh Ehmt1 Ehmt2 Ei24 Eid1 Eid2 Eid2b Eif1 Eif1a Eif1ad Eif1ad10
Eif1ad7 Eif1ax Eif1b Eif2a Eif2ak1 Eif2ak2 Eif2ak3 Eif2ak4 Eif2b1 Eif2b2 Eif2b3 Eif2b4 Eif2b5 Eif2d Eif2s1 Eif2s2 Eif2s3x Eif2s3y Eif3a Eif3b Eif3c Eif3d Eif3e Eif3f Eif3g
Eif3h Eif3i Eif3j1 Eif3j2 Eif3k Eif3l Eif3m Eif4a1 Eif4a2 Eif4a3 Eif4b Eif4e Eif4e1b Eif4e2 Eif4e3 Eif4ebp1 Eif4ebp2 Eif4ebp3 Eif4enif1 Eif4g1 Eif4g2 Eif4g3 Eif4h Eif5 Eif5a
Eif5a2 Eif5b Eif6 Eipr1 Elac1 Elac2 Elapor1 Elapor2 Elavl1 Elavl2 Elavl3 Elavl4 Elf1 Elf2 Elf3 Elf4 Elf5 Elfn1 Elfn2 Elk1 Elk3 Elk4 Ell Ell2 Ell3
Elmo1 Elmo2 Elmo3 Elmod1 Elmod2 Elmod3 Eln Eloa Elob Elobl Eloc Elof1 Elovl1 Elovl2 Elovl3 Elovl4 Elovl5 Elovl6 Elovl7 Elp1 Elp2 Elp3 Elp4 Elp5 Elp6
Emb Emc1 Emc10 Emc2 Emc3 Emc4 Emc6 Emc7 Emc8 Emc9 Emd Eme1 Eme2 Emg1 Emid1 Emilin1 Emilin2 Emilin3 Eml1 Eml2 Eml3 Eml4 Eml5 Eml6 Emp1
Emp2 Emp3 Emsy Emx1 Emx2 En1 En2 Enah Enc1 Endod1 Endog Endou Endov Eng Engase Enho Enkd1 Enkur Eno1 Eno2 Eno3 Eno4 Enoph1 Enox1 Enox2
Enpep Enpp1 Enpp2 Enpp3 Enpp4 Enpp5 Ensa Enthd1 Entpd1 Entpd2 Entpd3 Entpd5 Entpd6 Entpd7 Entpd8 Entr1 Entrep1 Entrep2 Entrep3 Eny2 Eogt Eomes Ep300 Ep400 Epas1
Epb41 Epb41l1 Epb41l2 Epb41l3 Epb41l4a Epb41l4b Epb41l5 Epb42 Epc1 Epc2 Epcam Epdr1 Epg5 Epha1 Epha10 Epha2 Epha3 Epha4 Epha5 Epha6 Epha7 Epha8 Ephb1 Ephb2 Ephb3
Ephb4 Ephb6 Ephx1 Ephx2 Ephx3 Ephx4 Epm2a Epm2aip1 Epn1 Epn2 Epn3 Epo Epop Eppin Eprs1 Eps15 Eps15l1 Eps8 Eps8l1 Eps8l2 Eps8l3 Epsti1 Epx Eqtn Eral1
Erap1 Eras Erbb2 Erbb3 Erbb4 Erbin Erc1 Erc2 Ercc1 Ercc2 Ercc3 Ercc4 Ercc5 Ercc6 Ercc6l Ercc6l2 Ercc8 Ereg Erfe Erg Erg28 Ergic1 Ergic2 Ergic3 Erh
Eri1 Eri2 Eri3 Erich1 Erich2 Erich4 Erich5 Erich6 Erich6b Erlec1 Erlin1 Erlin2 Erln Ermap Ermard Ermardl1 Ermardl2 Ermn Ermp1 Ern1 Ero1a Ero1b Erp29 Erp44 Errfi1
Erv3 Esam Esco1 Esco2 Esd Esf1 Esm1 Esp24 Esp34 Esp38 Esp6 Esp8 Espl1 Espn Espnl Esr1 Esr2 Esrp1 Esrp2 Esrra Esrrb Esrrg Ess2 Esx1 Esyt1
Esyt2 Esyt3 Etaa1 Etf1 Etfa Etfb Etfbkmt Etfdh Etfrf1 Ethe1 Etl4 Etnk1 Etnk2 Etnppl Ets1 Ets2 Etv1 Etv2 Etv3 Etv4 Etv5 Etv6 Eva1a Eva1b Eva1c
Evc Evc2 Evi2a Evi2b Evi5 Evi5l Evl Evpl Evx1 Evx2 Ewsr1 Exd1 Exd2 Exo1 Exo5 Exoc1 Exoc2 Exoc3 Exoc3l Exoc3l2 Exoc3l4 Exoc4 Exoc5 Exoc6 Exoc6b
Exoc7 Exoc8 Exog Exosc1 Exosc10 Exosc2 Exosc3 Exosc4 Exosc5 Exosc7 Exosc8 Exosc9 Exph5 Ext1 Ext2 Extl1 Extl2 Extl3 Eya1 Eya2 Eya3 Eya4 Ezh1 Ezh2 Ezhip
Ezr F10 F11r F13a1 F13b F2 F2r F2rl1 F2rl2 F3 F5 F7 F8 F830016B08Rik F8a F930015N05Rik F930017D23Rik Fa2h Faah Faap100 Faap20 Faap24 Fabp1 Fabp12 Fabp2
Fabp3 Fabp5 Fabp6 Fabp7 Fadd Fads1 Fads2 Fads2b Fads3 Fads6 Faf1 Faf2 Fah Fahd1 Fahd2a Faim Faiml Fam107a Fam107b Fam110a Fam110b Fam110c Fam110d Fam111a Fam114a1
Fam114a2 Fam117a Fam117b Fam120a Fam120b Fam120c Fam124a Fam124b Fam131a Fam131b Fam131c Fam133b Fam135a Fam135b Fam13a Fam13b Fam13c Fam149a Fam149b Fam151a Fam151b Fam161a Fam161b Fam162a Fam162b
Fam163a Fam163b Fam167a Fam167b Fam168a Fam168b Fam169a Fam169b Fam170b Fam171a1 Fam171a2 Fam171b Fam174a Fam174b Fam174c Fam178b Fam180a Fam181a Fam181b Fam184a Fam184b Fam185a Fam186a Fam187a Fam187b
Fam193a Fam193b Fam199x Fam204a Fam209 Fam20a Fam20b Fam20c Fam216a Fam217a Fam217b Fam219a Fam219b Fam220a Fam221a Fam221b Fam222a Fam222b Fam227a Fam227b Fam228a Fam228b Fam229a Fam229b Fam234a
Fam234b Fam237b Fam241a Fam241b Fam24a Fam25a Fam32a Fam3a Fam3b Fam3c Fam3d Fam43a Fam43b Fam47e Fam50a Fam50b Fam53a Fam53b Fam53c Fam72a Fam76a Fam76b Fam78a Fam78b Fam81a
Fam89a Fam89b Fam8a1 Fam90a1a Fam90a1b Fam91a1 Fam98a Fam98b Fam98c Fan1 Fanca Fancb Fancc Fancd2 Fancd2os Fance Fancf Fancg Fanci Fancl Fancm Fank1 Fap Far1 Far2
Farp1 Farp2 Fars2 Farsa Farsb Fas Fasl Fasn Fastk Fastkd1 Fastkd2 Fastkd3 Fastkd5 Fat1 Fat2 Fat4 Fau Faxc Fbf1 Fbh1 Fbl Fblim1 Fbll1 Fbln1 Fbln2
Fbln5 Fbln7 Fbn1 Fbn2 Fbp1 Fbp2 Fbrs Fbrsl1 Fbxl12 Fbxl13 Fbxl14 Fbxl15 Fbxl16 Fbxl17 Fbxl18 Fbxl19 Fbxl2 Fbxl20 Fbxl21 Fbxl22 Fbxl3 Fbxl4 Fbxl5 Fbxl6 Fbxl7
Fbxl8 Fbxl9 Fbxo10 Fbxo11 Fbxo15 Fbxo16 Fbxo17 Fbxo2 Fbxo21 Fbxo22 Fbxo24 Fbxo25 Fbxo27 Fbxo28 Fbxo3 Fbxo30 Fbxo31 Fbxo32 Fbxo33 Fbxo34 Fbxo36 Fbxo38 Fbxo39 Fbxo4 Fbxo40
Fbxo41 Fbxo42 Fbxo43 Fbxo44 Fbxo45 Fbxo46 Fbxo47 Fbxo48 Fbxo5 Fbxo6 Fbxo7 Fbxo8 Fbxo9 Fbxw10 Fbxw11 Fbxw13 Fbxw17 Fbxw19 Fbxw2 Fbxw20 Fbxw21 Fbxw25 Fbxw26 Fbxw28 Fbxw4
Fbxw5 Fbxw7 Fbxw8 Fbxw9 Fcamr Fcer1g Fcer2a Fcf1 Fcgbp Fcgbpl1 Fcgr2b Fcgr3 Fcho1 Fcho2 Fchsd1 Fchsd2 Fcmr Fcnb Fcor Fcrl1 Fcrl2 Fcrla Fcsk Fdft1 Fdps
Fdx1 Fdx2 Fdxacb1 Fdxr Fech Fem1a Fem1al Fem1b Fem1c Fen1 Fer Fer1l4 Fer1l5 Ferd3l Fermt1 Fermt2 Fermt3 Ferry3 Fes Fetub Fev Fez1 Fez2 Fezf1 Fezf2
Ffar1 Ffar2 Ffar3 Ffar4 Fga Fgb Fgd1 Fgd2 Fgd3 Fgd4 Fgd5 Fgd6 Fgf1 Fgf10 Fgf11 Fgf12 Fgf13 Fgf14 Fgf15 Fgf16 Fgf17 Fgf18 Fgf2 Fgf20 Fgf21
Fgf22 Fgf23 Fgf3 Fgf4 Fgf5 Fgf7 Fgf8 Fgf9 Fgfbp1 Fgfbp3 Fgfr1 Fgfr1op2 Fgfr2 Fgfr3 Fgfr4 Fgfrl1 Fgg Fggy Fgl2 Fgr Fh1 Fhad1 Fhdc1 Fhip1a Fhip1b
Fhip2a Fhip2b Fhit Fhl1 Fhl2 Fhl3 Fhl4 Fhod1 Fhod3 Fibcd1 Fibin Fibp Ficd Fig4 Figla Fign Fignl1 Fignl2 Filip1 Filip1l Fimp1 Fip1l1 Fis1 Fitm2 Fiz1
Fkbp10 Fkbp11 Fkbp14 Fkbp15 Fkbp1a Fkbp1b Fkbp2 Fkbp3 Fkbp4 Fkbp5 Fkbp6 Fkbp7 Fkbp8 Fkbp9 Fkbpl Fkrp Fktn Flacc1 Flad1 Flcn Flg Flg2 Fli1 Flii Flna
Flnb Flnc Flot1 Flot2 Flrt2 Flrt3 Flt1 Flt3 Flt3l Flt4 Flvcr1 Flvcr2 Flywch1 Flywch2 Fmc1 Fmn1 Fmn2 Fmnl1 Fmnl2 Fmnl3 Fmo1 Fmo4 Fmo5 Fmo6 Fmod
Fmr1 Fmr1nb Fn1 Fn3k Fn3krp Fnbp1 Fnbp1l Fnbp4 Fndc1 Fndc10 Fndc11 Fndc3a Fndc3b Fndc3c1 Fndc4 Fndc5 Fndc7 Fndc9 Fnip1 Fnip2 Fnta Fntb Focad Folr1 Folr2
Fos Fosb Fosl1 Fosl2 Foxa1 Foxa2 Foxa3 Foxb1 Foxb2 Foxc1 Foxc2 Foxd1 Foxd2 Foxd4 Foxe1 Foxe3 Foxf1 Foxf2 Foxg1 Foxh1 Foxi3 Foxj1 Foxj2 Foxj3 Foxk1
Foxk2 Foxl1 Foxl2 Foxl3 Foxm1 Foxn2 Foxn3 Foxn4 Foxo1 Foxo3 Foxo4 Foxo6 Foxp1 Foxp2 Foxp3 Foxp4 Foxq1 Foxr1 Foxr2 Foxred1 Foxred2 Foxs1 Fpgs Fpgt Fra10ac1
Fras1 Frat1 Frat2 Frem1 Frem2 Frem3 Frg1 Frg2f1 Frmd3 Frmd4a Frmd4b Frmd5 Frmd6 Frmd7 Frmd8 Frmpd1 Frmpd3 Frmpd4 Frrs1 Frrs1l Frs2 Frs3 Fry Fryl Frzb
Fsbp Fscn1 Fscn2 Fscn3 Fsd1 Fsd1l Fshb Fsip1 Fsip2l Fst Fstl1 Fstl3 Fstl4 Fstl5 Ftcd Fth1 Ftl1 Ftmt Fto Ftsj1 Ftsj3 Fubp1 Fubp3 Fuca1 Fuca2
Fundc1 Fundc2 Fuom Furin Fus Fut1 Fut10 Fut2 Fut2b Fut4 Fut7 Fut8 Fut9 Fuz Fv1 Fxn Fxr1 Fxr2 Fxyd1 Fxyd2 Fxyd3 Fxyd4 Fxyd5 Fxyd6 Fxyd7
Fyb1 Fyb2 Fyco1 Fyn Fyttd1 Fzd1 Fzd10 Fzd2 Fzd3 Fzd4 Fzd5 Fzd6 Fzd7 Fzd8 Fzd9 Fzr1 G0s2 G2e3 G3bp1 G3bp2 G430095P16Rik G6pc2 G6pc3 G6pdx Gaa
Gab1 Gab2 Gabarap Gabarapl1 Gabarapl2 Gabbr1 Gabpa Gabpb1 Gabpb2 Gabra1 Gabra2 Gabra3 Gabra4 Gabra5 Gabra6 Gabrb1 Gabrb2 Gabrb3 Gabrd Gabre Gabrg1 Gabrg2 Gabrg3 Gabrp Gabrq
Gabrr1 Gabrr3 Gad1 Gad2 Gadd45a Gadd45b Gadd45g Gadd45gip1 Gadl1 Gak Gal Gal3st1 Gal3st3 Gal3st4 Galc Gale Galk1 Galk2 Galm Galns Galnt1 Galnt10 Galnt11 Galnt12 Galnt13
Galnt14 Galnt15 Galnt16 Galnt17 Galnt18 Galnt2 Galnt3 Galnt4 Galnt6 Galnt7 Galnt9 Galp Galr1 Galr2 Galr3 Galt Gamt Gan Ganab Ganc Gap43 Gapdh Gapdhs Gapvd1 Gar1
Garem1 Garem2 Garin1a Garin1b Garin3 Garin4 Garin5a Garin5b Garnl3 Garre1 Gars1 Gart Gas1 Gas2 Gas2l1 Gas2l2 Gas2l3 Gas6 Gas7 Gask1a Gask1b Gast Gata1 Gata2 Gata3
Gata3os Gata3un Gata4 Gata5 Gata6 Gatad1 Gatad2a Gatad2b Gatb Gatc Gatd1 Gatd3a Gatm Gba1 Gba2 Gbe1 Gbf1 Gbgt1 Gbp11 Gbp2 Gbp4 Gbp5 Gbp6 Gbp7 Gbp8
Gbp9 Gbx1 Gbx2 Gc Gca Gcat Gcc1 Gcc2 Gcdh Gcfc2 Gcg Gcgr Gch1 Gchfr Gck Gckr Gclc Gclm Gcm1 Gcm2 Gcn1 Gcnt1 Gcnt2 Gcnt3 Gcnt4
Gcnt7 Gcsam Gcsh Gda Gdap1 Gdap1l1 Gdap2 Gde1 Gdf1 Gdf10 Gdf11 Gdf3 Gdf5 Gdf6 Gdf7 Gdf9 Gdi1 Gdi2 Gdnf Gdpd1 Gdpd2 Gdpd3 Gdpd4 Gdpd5 Gdpgp1
Gem Gemin2 Gemin4 Gemin5 Gemin6 Gemin7 Gemin8 Gen1 Get1 Get3 Get4 Gfap Gfer Gfi1b Gfm1 Gfm2 Gfod1 Gfod2 Gfpt1 Gfpt2 Gfra1 Gfra2 Gfra3 Gfra4 Gfus
Gga1 Gga2 Gga3 Ggact Ggct Ggcx Ggh Ggn Ggnbp1 Ggnbp2 Ggps1 Ggt1 Ggt5 Ggt6 Ggt7 Ggta1 Gh Ghdc Ghitm Ghr Ghrh Ghrhr Ghsr Gid4 Gid8
Gigyf1 Gigyf2 Gimap1 Gimap5 Gimap6 Gimap8 Gimap9 Gimd1 Gin1 Ginm1 Gins1 Gins2 Gins3 Gins4 Gip Gipc1 Gipc2 Gipc3 Gipr Git1 Git2 Gja1 Gja3 Gja4 Gja5
Gjb1 Gjb2 Gjb3 Gjb4 Gjb5 Gjb6 Gjc1 Gjc2 Gjc3 Gjd2 Gjd3 Gje1 Gk Gk2 Gk5 Gkap1 Gkn1 Gla Glb1 Glb1l Glb1l2 Glcci1 Glce Gldc Gldn
Gle1 Glg1 Gli1 Gli2 Gli3 Glipr1 Glipr1l1 Glipr2 Glis1 Glis2 Glis3 Glmn Glmp Glo1 Glod4 Glp1r Glp2r Glra1 Glra2 Glra3 Glrb Glrp1 Glrx Glrx2 Glrx3
Glrx5 Gls Gls2 Glt1d1 Glt28d2 Glt6d1 Glt6d2 Glt8d1 Glt8d2 Gltd3 Gltp Gltpd2 Glud1 Glul Glyat Glyatl3 Glyctk Glyr1 Gm10032 Gm10113 Gm10118 Gm10160 Gm10190 Gm10203 Gm10271
Gm10277 Gm10283 Gm10295 Gm10300 Gm10306 Gm10308 Gm10337 Gm10382 Gm10392 Gm10401 Gm10406 Gm10428 Gm10447 Gm10509 Gm10521 Gm10549 Gm10642 Gm10643 Gm10644 Gm10645 Gm10654 Gm10684 Gm10699 Gm10715 Gm10717
Gm10718 Gm10719 Gm10720 Gm10721 Gm10722 Gm10735 Gm10762 Gm10775 Gm10778 Gm10782 Gm10797 Gm10800 Gm10803 Gm10837 Gm10840 Gm10842 Gm10912 Gm10941 Gm10959 Gm10961 Gm10964 Gm10974 Gm10985 Gm11011 Gm11034
Gm11037 Gm11042 Gm11060 Gm11084 Gm11099 Gm11110 Gm11114 Gm11116 Gm11146 Gm11149 Gm11168 Gm11172 Gm11175 Gm1123 Gm11437 Gm11444 Gm11541 Gm11627 Gm11733 Gm11939 Gm11983 Gm11992 Gm12185 Gm12258 Gm12353
Gm12689 Gm128 Gm12830 Gm13030 Gm13090 Gm13275 Gm13283 Gm13539 Gm13889 Gm14137 Gm14180 Gm14214 Gm14322 Gm14325 Gm14393 Gm14399 Gm14401 Gm14403 Gm14410 Gm14412 Gm14418 Gm14443 Gm14496 Gm14569 Gm15217
Gm15446 Gm15517 Gm1553 Gm15557 Gm1587 Gm16181 Gm16223 Gm16253 Gm16503 Gm17067 Gm17093 Gm17268 Gm17304 Gm17324 Gm17332 Gm17349 Gm17374 Gm17387 Gm17402 Gm17482 Gm17490 Gm17535 Gm17581 Gm17606 Gm17651
Gm17655 Gm19345 Gm19426 Gm19684 Gm19965 Gm20390 Gm20403 Gm20422 Gm20431 Gm20441 Gm20449 Gm20458 Gm20479 Gm20481 Gm20503 Gm20509 Gm20517 Gm20518 Gm20521 Gm20532 Gm20537 Gm20547 Gm20604 Gm20661 Gm20662
Gm20671 Gm20683 Gm20695 Gm20696 Gm20708 Gm20715 Gm20721 Gm21028 Gm21060 Gm21083 Gm21411 Gm21738 Gm21836 Gm21863 Gm21886 Gm21915 Gm21969 Gm21970 Gm21974 Gm21981 Gm21983 Gm21985 Gm21992 Gm2237 Gm2381
Gm26566 Gm26596 Gm266 Gm26620 Gm26920 Gm26938 Gm26965 Gm27021 Gm27027 Gm27029 Gm28036 Gm28038 Gm28041 Gm28042 Gm28043 Gm28044 Gm28047 Gm28051 Gm28230 Gm28305 Gm28308 Gm28434 Gm28490 Gm28539 Gm28557
Gm28778 Gm2897 Gm29106 Gm29394 Gm29427 Gm29609 Gm2a Gm3086 Gm3164 Gm3248 Gm3252 Gm3336 Gm3411 Gm3453 Gm3468 Gm3604 Gm3625 Gm37240 Gm3727 Gm37388 Gm37988 Gm4131 Gm42420 Gm42669 Gm42674
Gm42688 Gm42715 Gm42791 Gm42878 Gm42957 Gm43191 Gm43302 Gm43517 Gm43518 Gm43552 Gm43638 Gm43720 Gm43738 Gm44501 Gm44503 Gm4491 Gm4553 Gm4707 Gm4791 Gm4792 Gm4861 Gm4894 Gm4922 Gm4924 Gm49342
Gm49486 Gm4952 Gm49948 Gm5089 Gm5108 Gm5111 Gm5113 Gm5134 Gm5141 Gm5148 Gm5168 Gm525 Gm5269 Gm527 Gm5414 Gm5431 Gm5444 Gm5447 Gm5464 Gm5468 Gm5475 Gm5478 Gm5617 Gm5627 Gm5901
Gm5941 Gm6034 Gm6133 Gm6525 Gm6569 Gm6658 Gm6793 Gm6871 Gm6899 Gm7008 Gm7247 Gm7489 Gm7694 Gm8108 Gm8113 Gm8206 Gm8247 Gm826 Gm8439 Gm867 Gm9 Gm973 Gm9747 Gm9758 Gm9776
Gm9837 Gm9903 Gm9918 Gm9922 Gm9925 Gm9936 Gm9945 Gm9949 Gm9955 Gm9958 Gm9961 Gm9978 Gm9996 Gmcl1 Gmds Gmeb1 Gmeb2 Gmfb Gmfg Gmip Gmnn Gmppa Gmppb Gmpr Gmpr2
Gmps Gna11 Gna12 Gna13 Gna14 Gna15 Gnai1 Gnai2 Gnai3 Gnal Gnao1 Gnaq Gnas Gnat1 Gnat2 Gnat3 Gnaz Gnb1 Gnb1l Gnb2 Gnb3 Gnb4 Gnb5 Gne Gng10
Gng11 Gng12 Gng13 Gng14 Gng2 Gng3 Gng4 Gng5 Gng7 Gng8 Gngt1 Gngt2 Gnl1 Gnl2 Gnl3 Gnl3l Gnmt Gnpat Gnpda1 Gnpda2 Gnpnat1 Gnptab Gnptg Gnrh1 Gnrhr
Gns Golga1 Golga2 Golga3 Golga4 Golga5 Golga7 Golgb1 Golim4 Golm1 Golm2 Golph3 Golph3l Golt1a Golt1b Gon4l Gon7 Gopc Gorab Gorasp1 Gorasp2 Gosr1 Gosr2 Got1 Got1l1
Got2 Gp1ba Gp1bb Gpa33 Gpaa1 Gpalpp1 Gpam Gpank1 Gpat2 Gpat3 Gpat4 Gpatch1 Gpatch11 Gpatch2 Gpatch2l Gpatch3 Gpatch4 Gpatch8 Gpbp1 Gpbp1l1 Gpc1 Gpc2 Gpc3 Gpc4 Gpc5
Gpc6 Gpcpd1 Gpd1 Gpd1l Gpd2 Gper1 Gpha2 Gphb5 Gphn Gphr Gpi1 Gpkow Gpld1 Gpm6a Gpm6b Gpn1 Gpn2 Gpn3 Gpnmb Gpr101 Gpr107 Gpr108 Gpr12 Gpr135 Gpr137
Gpr137b Gpr137c Gpr139 Gpr141 Gpr143 Gpr146 Gpr149 Gpr15 Gpr153 Gpr155 Gpr156 Gpr157 Gpr158 Gpr15lg Gpr160 Gpr161 Gpr162 Gpr17 Gpr173 Gpr176 Gpr179 Gpr180 Gpr183 Gpr19 Gpr20
Gpr21 Gpr22 Gpr25 Gpr26 Gpr27 Gpr3 Gpr34 Gpr35 Gpr37 Gpr37l1 Gpr39 Gpr4 Gpr45 Gpr50 Gpr55 Gpr6 Gpr62 Gpr63 Gpr65 Gpr68 Gpr75 Gpr83 Gpr84 Gpr85 Gpr88
Gprasp1 Gprasp2 Gprasp3 Gprc5a Gprc5b Gprc5c Gprin1 Gprin2 Gprin3 Gps1 Gps2 Gpsm1 Gpsm2 Gpt Gpt2 Gpx1 Gpx2 Gpx3 Gpx4 Gpx6 Gpx7 Gpx8 Gramd1a Gramd1b Gramd1c
Gramd2a Gramd2b Gramd4 Grap Grb10 Grb14 Grb2 Grb7 Grcc10 Greb1 Greb1l Grem1 Grem2 Grep1 Grhl1 Grhl2 Grhl3 Grhpr Gria1 Gria2 Gria3 Gria4 Grid1 Grid2 Grid2ip
Grifin Grik2 Grik3 Grik4 Grik5 Grin1 Grin2a Grin2b Grin2c Grin2d Grin3a Grin3b Grina Grip1 Grip2 Gripap1 Grk1 Grk2 Grk3 Grk4 Grk5 Grk6 Grm1 Grm2 Grm3
Grm4 Grm6 Grm7 Grm8 Grn Grp Grpel1 Grpel2 Grpr Grsf1 Grtp1 Grwd1 Gsap Gsc Gscdt Gsdma Gsdma2 Gsdma3 Gsdmc Gsdmd Gsdme Gse1 Gsg1 Gsg1l Gsk3a
Gsk3b Gskip Gsn Gspt1 Gspt2 Gsr Gss Gsta1 Gsta2 Gsta3 Gsta4 Gsta5 Gstcd Gstk1 Gstm1 Gstm2 Gstm3 Gstm4 Gstm5 Gstm6 Gstm7 Gsto1 Gsto2 Gstp1 Gstp2
Gstp3 Gstt1 Gstt2 Gstt3 Gstz1 Gsx1 Gsx2 Gtf2a1 Gtf2a1l Gtf2a2 Gtf2b Gtf2e1 Gtf2e2 Gtf2f1 Gtf2f2 Gtf2h1 Gtf2h2 Gtf2h3 Gtf2h4 Gtf2h5 Gtf2i Gtf2ird1 Gtf2ird2 Gtf3a Gtf3c1
Gtf3c2 Gtf3c3 Gtf3c4 Gtf3c5 Gtf3c6 Gtpbp1 Gtpbp10 Gtpbp2 Gtpbp3 Gtpbp4 Gtpbp6 Gtpbp8 Gtse1 Gtsf1 Gtsf1l Guca1a Guca1b Guca2a Guca2b Gucd1 Gucy1a1 Gucy1a2 Gucy1b1 Gucy1b2 Gucy2c
Gucy2d Gucy2e Gucy2f Guf1 Guk1 Gulo Gulp1 Gusb Gxylt1 Gxylt2 Gyg1 Gykl1 Gypa Gypc Gys1 Gzf1 Gzma Gzmk Gzmm H13 H1f0 H1f1 H1f10 H1f2 H1f3
H1f4 H1f5 H1f6 H1f8 H1f9 H2-Aa H2-Ab1 H2-D1 H2-DMb1 H2-DMb2 H2-K1 H2-M1 H2-M10.3 H2-M2 H2-M3 H2-M5 H2-Oa H2-Ob H2-Q10 H2-Q2 H2-Q4 H2-Q6 H2-Q7 H2-T10 H2-T13
H2-T22 H2-T23 H2-T24 H2-T25 H2-T3 H2-T5 H2ac1 H2ac10 H2ac11 H2ac12 H2ac13 H2ac15 H2ac18 H2ac20 H2ac21 H2ac22 H2ac23 H2ac25 H2ac4 H2ac6 H2ac7 H2ac8 H2aj H2ax H2az1
H2az2 H2bc1 H2bc12 H2bc14 H2bc18 H2bc21 H2bc22 H2bc27 H2bc3 H2bc4 H2bc7 H2bc9 H2bl1 H2bw2 H3-3a H3c1 H3c2 H4c1 H60b H60c H6pd Haao Habp2 Habp4 Hacd1
Hacd2 Hacd3 Hacd4 Hace1 Hacl1 Hacl2 Hadh Hadha Hadhb Hagh Haghl Hal Hand1 Hand2 Hap1 Hapln1 Hapln2 Hapln3 Hapln4 Harbi1 Hars1 Hars2 Has1 Has2 Has3
Haspin Hat1 Haus1 Haus2 Haus3 Haus4 Haus5 Haus6 Haus7 Haus8 Havcr1 Hax1 Hbb-bs Hbb-y Hbegf Hbp1 Hbq1a Hbq1b Hbs1l Hc Hcar1 Hcar2 Hccs Hcfc1 Hcfc1r1
Hcfc2 Hck Hcls1 Hcn1 Hcn2 Hcn3 Hcn4 Hcrt Hcrtr1 Hcrtr2 Hdac1 Hdac10 Hdac11 Hdac4 Hdac5 Hdac6 Hdac7 Hdac8 Hdac9 Hdc Hddc2 Hddc3 Hdgf Hdgfl1 Hdgfl2
Hdgfl3 Hdhd2 Hdhd3 Hdhd5 Hdlbp Hdx Heatr1 Heatr3 Heatr5a Heatr5b Heatr6 Hebp1 Hebp2 Heca Hectd1 Hectd2 Hectd3 Hectd4 Hecw1 Hecw2 Heg1 Helb Hells Helq Helt
Helz Helz2 Hemgn Hemk1 Hemk2 Henmt1 Hepacam Hepacam2 Hephl1 Herc1 Herc2 Herc3 Herc4 Herc6 Herpud1 Herpud2 Hes1 Hes2 Hes3 Hes5 Hes6 Hes7 Hesx1 Hexa Hexb
Hexd Hexim1 Hexim2 Hey2 Heyl Hfe Hfm1 Hgd Hgf Hgfac Hgh1 Hgs Hgsnat Hhat Hhatl Hhex Hhip Hhipl1 Hhipl2 Hhla1 Hibadh Hibch Hic1 Hic2 Hid1
Hif1a Hif1an Hif3a Higd1a Higd2a Hikeshi Hilpda Hinfp Hint1 Hint2 Hint3 Hip1 Hip1r Hipk1 Hipk2 Hipk3 Hipk4 Hira Hirip3 Hist1h2ap Hivep1 Hivep2 Hivep3 Hjurp Hjv
Hk1 Hk2 Hk3 Hkdc1 Hlcs Hlf Hltf Hlx Hmbox1 Hmbs Hmces Hmcn1 Hmcn2 Hmg20a Hmg20b Hmga1 Hmga2 Hmgb1 Hmgb2 Hmgb3 Hmgcl Hmgcll1 Hmgcr Hmgcs1 Hmgcs2
Hmgn1 Hmgn2 Hmgn3 Hmgn5 Hmgxb3 Hmgxb4 Hmmr Hmox1 Hmox2 Hmx1 Hmx2 Hmx3 Hnf1a Hnf1b Hnf4a Hnmt Hnrnpa0 Hnrnpa1 Hnrnpa2b1 Hnrnpa3 Hnrnpab Hnrnpc Hnrnpd Hnrnpdl Hnrnpf
Hnrnph1 Hnrnph2 Hnrnph3 Hnrnpk Hnrnpl Hnrnpll Hnrnpm Hnrnpr Hnrnpu Hnrnpul1 Hnrnpul2 Hoatz Hoga1 Homer1 Homer2 Homer3 Homez Hook1 Hook2 Hook3 Hopx Hormad1 Hormad2 Hoxa1 Hoxa10
Hoxa11 Hoxa2 Hoxa3 Hoxa4 Hoxa5 Hoxa6 Hoxa7 Hoxa9 Hoxb1 Hoxb13 Hoxb2 Hoxb3 Hoxb4 Hoxb5 Hoxb6 Hoxb7 Hoxb8 Hoxb9 Hoxc10 Hoxc11 Hoxc12 Hoxc13 Hoxc4 Hoxc5 Hoxc6
Hoxc8 Hoxc9 Hoxd1 Hoxd10 Hoxd12 Hoxd13 Hoxd3 Hoxd4 Hoxd8 Hoxd9 Hp1bp3 Hpca Hpcal1 Hpcal4 Hpd Hpdl Hpf1 Hpgd Hpgds Hpn Hprt1 Hps1 Hps3 Hps4 Hps5
Hps6 Hpse Hpse2 Hpx Hr Hras Hrc Hrct1 Hrg Hrh1 Hrh2 Hrh3 Hrk Hrob Hs1bp3 Hs2st1 Hs3st1 Hs3st2 Hs3st3a1 Hs3st3b1 Hs3st4 Hs3st5 Hs3st6 Hs6st1 Hs6st2
Hs6st3 Hsbp1 Hsbp1l1 Hscb Hsd11b1 Hsd11b2 Hsd17b10 Hsd17b11 Hsd17b12 Hsd17b13 Hsd17b14 Hsd17b2 Hsd17b4 Hsd17b7 Hsd17b8 Hsd3b2 Hsd3b6 Hsd3b7 Hsdl1 Hsdl2 Hsf1 Hsf2 Hsf2bp Hsf3 Hsf4
Hsf5 Hsfy2 Hsh2d Hsp90aa1 Hsp90ab1 Hsp90b1 Hspa12a Hspa12b Hspa13 Hspa14 Hspa1a Hspa1b Hspa1l Hspa2 Hspa4 Hspa4l Hspa5 Hspa8 Hspa9 Hspb1 Hspb2 Hspb3 Hspb6 Hspb7 Hspb8
Hspb9 Hspbap1 Hspbp1 Hspd1 Hspe1 Hspg2 Hsph1 Htatip2 Htatsf1 Htr1a Htr1b Htr1d Htr1f Htr2a Htr2b Htr3a Htr4 Htr5a Htr5b Htr6 Htr7 Htra1 Htra2 Htra3 Htra4
Hunk Hus1 Hus1b Huwe1 Hvcn1 Hyal1 Hyal2 Hyal3 Hyal5 Hycc1 Hycc2 Hydin Hyi Hykk Hyls1 Hyou1 Hypk I0C0044D17Rik Iah1 Iapp Iars1 Iars2 Iba57 Ibsp Ibtk
Ica1 Ica1l Icam1 Icam2 Icam4 Icam5 Ice1 Ice2 Icmt Icos Icosl Id1 Id2 Id3 Id4 Ide Idh1 Idh2 Idh3a Idh3b Idh3g Idi1 Idnk Ido1 Ido2
Ids Idua Ier2 Ier3 Ier3ip1 Ier5 Ier5l Iffo1 Iffo2 Ifi203 Ifi204 Ifi205 Ifi209 Ifi211 Ifi27 Ifi30 Ifi35 Ifi44l Ifi47 Ifih1 Ifit1 Ifit1bl2 Ifit2 Ifit3 Ifitm1
Ifitm10 Ifitm2 Ifitm3 Ifitm5 Ifitm6 Ifitm7 Ifna1 Ifna4 Ifna5 Ifna9 Ifnar1 Ifnar2 Ifnb1 Ifngr1 Ifngr2 Ifnl2 Ifnlr1 Ifnz Ifrd1 Ifrd2 Ift122 Ift140 Ift172 Ift20 Ift22
